endoderm development (GO:0007492)
Caenorhabditis elegans, WormEnrichr library GO Biological Process AutoRIF Predicted zscore

Set type: genes predicted for the term from their co-expression with genes already linked to it

Genes (200):
lam-3, dip-2, swsn-1, magi-1, C08F1.10, pqe-1, cam-1, F59C12.3, F12F6.1, F44F1.6, cbp-1, citk-1, mab-20, skr-21, chd-7, dpy-21, atg-2, plx-1, ceh-27, rho-1, mnp-1, lin-36, sur-2, ddr-2, lgl-1,
chdp-1, ssl-1, arrd-4, gei-4, fzr-1, hpk-1, tlk-1, unc-34, hmr-1, hil-3, F53B3.5, his-24, ced-11, set-16, elt-1, let-526, grdn-1, Y82E9BR.17, spat-3, unc-71, hrpa-1, pqn-65, Y39G10AR.11, sax-3, coh-1,
set-26, F13C5.2, sdc-3, let-418, kal-1, lron-11, inx-3, ceh-36, mtm-5, src-1, C05D9.7, sto-1, cyd-1, cpt-1, sam-10, cdc-14, fbxc-51, tam-1, pop-1, T26C12.3, csk-1, F31A3.5, hcp-6, ZK1053.4, F46H5.4,
vab-1, dpy-27, dgn-1, mep-1, cec-8, mig-38, alg-2, gex-2, ani-1, mtm-3, C07D10.5, sma-1, pygo-1, igcm-3, bath-9, nsy-1, ptp-3, pha-4, baz-2, scd-1, tres-1, dpy-22, cdc-25.2, daf-1, lam-2,
sup-26, sup-37, hmg-1.1, din-1, pqn-41, hmp-1, adr-1, tsct-2, EEED8.15, lin-59, F52G3.1, pbrm-1, htz-1, gck-4, mrck-1, K10C3.4, syd-2, tmem-131, sup-17, pxd-1, pis-1, sdn-1, gei-8, cdh-4, cnt-2,
bet-1, ebax-1, scc-3, mec-8, ldb-1, sor-1, ced-4, lin-66, ztf-6, pqn-15, chd-3, mel-11, F33E2.5, eya-1, cht-1, mbk-2, ceh-20, snrp-200, unc-84, C06B8.7, pkn-1, sli-1, F08G2.7, pqn-59, ccr-4,
emb-5, top-2, ncam-1, mcd-1, swsn-4, let-711, T09B4.5, afd-1, hrpr-1, Y49A10A.2, C35E7.5, epg-7, W05H9.4, dlg-1, swsn-7, pqn-20, ppm-1.D, sop-2, apr-1, ten-1, C52B9.8, ama-1, ceh-86, Y75B8A.6, efn-4,
jmjd-2, bet-2, pqn-87, ain-2, zfp-1, R04E5.8, attf-2, cls-3, sma-9, dcp-66, pqn-80, crb-1, fbxc-40, tol-1, dpy-28, tcl-2, lat-1, unc-40, wnk-1, let-19, myrf-2, rbr-2, egl-27, bed-2, spc-1
